# actin polymerization-dependent cell motility

Organism: Homo sapiens
Source: Gene Ontology annotations
Aspect: biological process
Evidence codes: IBA biological aspect of ancestor; IEA electronic annotation; IMP mutant phenotype; ISS sequence or structural similarity; TAS traceable author statement

A process involved in the controlled movement of a bacterial cell powered by the continuous polymerization of actin at one pole of the cell.

Genes annotated directly (7):
- ARPC2 (actin related protein 2/3 complex subunit 2): involved in, TAS PMID:9230079
- NCKAP1L (NCK associated protein 1 like): involved in, IMP PMID:16417406
- EPS8 (EGFR pathway substrate 8, signaling adaptor): involved in, ISS; IEA
- ACTR3 (actin related protein 3): involved in, TAS PMID:9230079
- ARPC3 (actin related protein 2/3 complex subunit 3): involved in, TAS PMID:9230079
- ENAH (ENAH actin regulator): involved in, IBA
- JMY (junction mediating and regulatory protein, p53 cofactor): involved in, ISS

Identifier: GO:0070358
Synonyms: cell motility by actin tail formation
Parent terms: is a cell motility
